# RP11-216L13.8

Organism: Homo sapiens
Source: miEAA, NPInter mature

microRNAs (1):
hsa-miR-106a-3p
